# mitochondrial respiratory chain complex assembly

Organism: Bos taurus
Source: Gene Ontology annotations
Aspect: biological process
Evidence codes: IBA biological aspect of ancestor; IEA electronic annotation; ISS sequence or structural similarity

The aggregation, arrangement and bonding together of a set of components to form a mitochondrial respiratory chain complex or between respiratory chain complexes to form high-order structures.

Genes annotated directly (3):
- CHCHD4 (coiled-coil-helix-coiled-coil-helix domain containing 4): involved in, ISS; IEA
- CHCHD7 (coiled-coil-helix-coiled-coil-helix domain containing 7): involved in, IBA
- OMA1 (OMA1 zinc metallopeptidase): involved in, ISS

Further genes annotated to more specific terms (87):
- NDUFAF4 (NADH:ubiquinone oxidoreductase complex assembly factor 4)
- UQCC4 (ubiquinol-cytochrome c reductase complex assembly factor 4)
- UQCC6 (ubiquinol-cytochrome c reductase complex assembly factor 6)
- RAB5IF (RAB5 interacting factor)
- COX11 (cytochrome c oxidase copper chaperone COX11)
- FOXRED1 (FAD dependent oxidoreductase domain containing 1)
- UQCC5 (ubiquinol-cytochrome c reductase complex assembly factor 5)
- OXA1L (OXA1L mitochondrial inner membrane protein)
- NDUFS2 (NADH:ubiquinone oxidoreductase core subunit S2)
- NDUFS1 (NADH:ubiquinone oxidoreductase core subunit S1)
- IP6K3 (inositol hexakisphosphate kinase 3)
- COA3 (cytochrome c oxidase assembly factor 3)
- ND2 (NADH dehydrogenase subunit 2)
- COA7 (cytochrome c oxidase assembly factor 7)
- ND4 (NADH dehydrogenase subunit 4)
- DMAC1 (distal membrane arm assembly component 1)
- LOC100335467 (small integral membrane protein 20-like)
- TTC19 (tetratricopeptide repeat domain 19)
- NDUFAF1 (NADH:ubiquinone oxidoreductase complex assembly factor 1)
- HIGD1A (HIG1 hypoxia inducible domain family member 1A)
- NDUFAF6 (NADH:ubiquinone oxidoreductase complex assembly factor 6)
- ATP23 (ATP23 metallopeptidase and ATP synthase assembly factor homolog)
- SMIM20 (small integral membrane protein 20)
- LOC101907436 (HIG1 domain family member 1A, mitochondrial-like)
- NDUFC2 (NADH:ubiquinone oxidoreductase subunit C2)
- LYRM7 (LYR motif containing 7)
- MT-ND5
- UQCC2 (ubiquinol-cytochrome c reductase complex assembly factor 2)
- NDUFAF5 (NADH:ubiquinone oxidoreductase complex assembly factor 5)
- LYRM2 (LYR motif containing 2)
- ATPAF2 (ATP synthase mitochondrial F1 complex assembly factor 2)
- NDUFA6 (NADH:ubiquinone oxidoreductase subunit A6)
- ND5 (NADH dehydrogenase subunit 5)
- COX20 (cytochrome c oxidase assembly factor COX20)
- SDHAF2 (succinate dehydrogenase complex assembly factor 2)
- MTLN (mitoregulin)
- COX16 (cytochrome c oxidase assembly factor COX16)
- STMP1 (short transmembrane mitochondrial protein 1)
- ATP5F1D (ATP synthase F1 subunit delta)
- TMEM126B (transmembrane protein 126B)
- NDUFS4 (NADH:ubiquinone oxidoreductase subunit S4)
- TMEM70 (transmembrane protein 70)
- COA4 (cytochrome c oxidase assembly factor 4 homolog)
- UQCC1 (ubiquinol-cytochrome c reductase complex assembly factor 1)
- ND6 (NADH dehydrogenase subunit 6)
- DMAC2 (distal membrane arm assembly component 2)
- COA5 (cytochrome c oxidase assembly factor 5)
- NDUFS3 (NADH:ubiquinone oxidoreductase core subunit S3)
- UQCC3 (ubiquinol-cytochrome c reductase complex assembly factor 3)
- SCO2 (synthesis of cytochrome C oxidase 2)
- NDUFS7 (NADH:ubiquinone oxidoreductase core subunit S7)
- SCO1 (synthesis of cytochrome C oxidase 1)
- LOC788501 (HIG1 domain family member 1A, mitochondrial-like)
- TMEM223 (transmembrane protein 223)
- FASTKD3 (FAST kinase domains 3)
- NDUFAF7 (NADH:ubiquinone oxidoreductase complex assembly factor 7)
- SDHAF3 (succinate dehydrogenase complex assembly factor 3)
- COX7A1 (cytochrome c oxidase subunit 7A1)
- MT-ND1
- CEP89 (centrosomal protein 89)
- SDHAF1 (succinate dehydrogenase complex assembly factor 1)
- NDUFAF2 (NADH:ubiquinone oxidoreductase complex assembly factor 2)
- BCS1L (BCS1 homolog, ubiquinol-cytochrome c reductase complex chaperone)
- NDUFAF3 (NADH:ubiquinone oxidoreductase complex assembly factor 3)
- COA6 (cytochrome c oxidase assembly factor 6)
- LOC101904447 (HIG1 domain family member 1A, mitochondrial-like)
- TMEM186 (transmembrane protein 186)
- A0AAA9TA81
- TIMM21 (translocase of inner mitochondrial membrane 21)
- TIMMDC1 (translocase of inner mitochondrial membrane domain containing 1)
- SURF1 (SURF1 cytochrome c oxidase assembly factor)
- ECSIT (ECSIT signaling integrator)
- COX7A2L (cytochrome c oxidase subunit 7A2 like)
- HIGD1C (HIG1 hypoxia inducible domain family member 1C)
- FMC1 (formation of mitochondrial complex V assembly factor 1 homolog)
- NDUFS5 (NADH:ubiquinone oxidoreductase subunit S5)
- COX19 (cytochrome c oxidase assembly factor COX19)
- NUBPL (NUBP iron-sulfur cluster assembly factor, mitochondrial)
- OCIAD2 (OCIA domain containing 2)
- SLC25A33 (solute carrier family 25 member 33)
- COA8 (cytochrome c oxidase assembly factor 8)
- COX14 (cytochrome c oxidase assembly factor COX14)
- NDUFAF8 (NADH:ubiquinone oxidoreductase complex assembly factor 8)
- TMEM126A (transmembrane protein 126A)
- NDUFS8 (NADH:ubiquinone oxidoreductase core subunit S8)
- PET100 (PET100 cytochrome c oxidase chaperone)
- A0A3Q1M3Y5

Identifier: GO:0033108
Parent terms: is a protein-containing complex assembly; part of mitochondrion organization
Child terms with annotated genes: mitochondrial respiratory chain complex I assembly (36); mitochondrial proton-transporting ATP synthase complex assembly (5); mitochondrial respiratory chain complex IV assembly (27); mitochondrial respiratory chain complex III assembly (11); mitochondrial respiratory chain complex II assembly (3); mitochondrial respirasome assembly (10)
